Organism: Caenorhabditis elegans
Source: WormEnrichr library GO Biological Process 2018
Set type: genes annotated to a Gene Ontology biological process

Genes (32):
- aak-2 (5'-AMP-activated protein kinase catalytic subunit alpha-2)
- che-3 (Cytoplasmic dynein 2 heavy chain 1)
- daf-1 (Cell surface receptor daf-1)
- daf-10 (Intraflagellar transport protein 122 homolog)
- daf-11 (Receptor-type guanylate cyclase daf-11;guanylate cyclase)
- daf-12 (Nuclear hormone receptor HR3;Nuclear hormone receptor family member daf-12)
- daf-14 (Smad-related protein daf-14)
- daf-16 (Forkhead box protein O)
- daf-18 (Phosphatidylinositol 3,4,5-trisphosphate 3-phosphatase and dual-specificity protein phosphatase daf-18)
- daf-2 (Insulin-like receptor subunit beta;Protein kinase domain-containing protein;receptor protein-tyrosine kinase)
- daf-25 (Dauer abnormal formation protein 25)
- daf-28 (uncharacterized protein)
- daf-3 (Smad protein daf-3)
- daf-4 (Cell surface receptor daf-4;Serine/threonine-protein kinase receptor;receptor protein serine/threonine kinase)
- daf-5 (Ski protein homolog)
- daf-6 (SSD domain-containing protein)
- daf-7 (Dauer larva development regulatory growth factor daf-7)
- daf-8 (Smad protein daf-8)
- drag-1 (Repulsive guidance molecule B homolog drag-1)
- egl-4 (cGMP-dependent protein kinase;cGMP-dependent protein kinase egl-4)
- gcy-12 (Receptor-type guanylate cyclase gcy-12)
- ins-1 (Insulin-like peptide INSL5)
- ins-18 (INSulin related)
- lin-29 (C2H2-type domain-containing protein;Zinc finger transcription factor lin-29)
- lin-42 (PAS domain-containing protein;Period protein homolog lin-42)
- osm-3 (Osmotic avoidance abnormal protein 3)
- par-4 (Serine/threonine-protein kinase par-4)
- prmt-1 (Protein arginine N-methyltransferase 1)
- rund-1 (RUN domain-containing protein)
- strm-1 (Sterol 4-C-methyltransferase strm-1)
- ttx-3 (LIM/homeobox protein ttx-3)
- wts-1 (Serine/threonine-protein kinase WARTS homolog)

Gene set: regulation of dauer larval development (GO:0061065)
